Organism: Homo sapiens
Source: Harmonizome dataset GeneRIF Biological Term Annotations
Set type: biological term
Association: gene-biological term associations from literature-supported statements describing functions of genes
Measurement: association by literature curation

Genes (113):
ACAN, ADAM9, ADAMTSL4, ANPEP, BSG, CCL2, CCN2, CCR2, CEACAM1, CEACAM6, CHUK, CLASP1, CLASP2, CLEC3A, COL16A1, COL17A1, CTSZ, CTTN, DPP4, DPP8, DPP9, ECM1, EPAS1, ERBB2, EZH2,
F12, FAP, FGD1, FGF2, FN1, FNBP1, FPR2, FRAS1, GREM1, GZMB, HGF, HIF1A, HSPA5, IGF2, IKBKB, IL1A, INS, ITGA1, ITGAV, ITGB1, ITGB3, JUN, LARGE1, LOX, LOXL4,
LRIG1, LUM, MAP2, MAPK7, MATN1, MATN4, MFAP2, MFAP4, MIR200C, MIR27B, MIR29A, MIR29C, MMP1, MMP13, MMP14, MMP2, MMP3, MMP9, MPO, MUC1, NAPA, NFKB1, NPPB, PDPK1, PLAT,
PLAU, PLAUR, PRL, PTHLH, PTK2, PXN, QSOX1, RLN1, RLN2, RPSA, SERPINE1, SNAI1, SOD3, SPINK7, SPP1, SRC, ST14, ST6GAL1, TEX101, TGFB1, TGFB2, TGFB3, TGM2, THBS2, TIMP1,
TIMP2, TIMP3, TLR3, TLR4, TNF, TNS1, VCAN, VEGFA, VTN, WWTR1, XYLT1, YAP1, YY1AP1

Gene list: ecm
